Disease: Abnormality of the tongue
Species: Homo sapiens
Database: DisGeNET, all sources
UMLS: C0878638
Class: Finding

Score 0.1 to 0.3 (25):
CHRNG COL1A1 COL5A1 COL5A2 MYH3 PEX1 PEX6 PEX10 PEX12 PEX13 PEX14 PEX19 PEX2 PEX5 TP53 PEX3 PEX11B PEX16 TCTN3 MBTPS2 PEX26 PERP PANK2 DNAJC21 TRPV3
